iron-sulfur cluster assembly (GO:0016226)
Caenorhabditis elegans, WormEnrichr library Coexpression Predicted GO Biological Process 2018

Set type: genes predicted for the term from their co-expression with genes already linked to it

Genes (144):
- ndx-4 (Bis(5'-nucleosyl)-tetraphosphatase)
- bud-31 (Protein BUD31 homolog)
- mrpl-23 (Large ribosomal subunit protein uL23m)
- sftb-6 (Splicing factor 3B subunit 6-like protein)
- cpsf-4 (Cleavage and polyadenylation specificity factor subunit 4)
- spcs-2 (Signal peptidase complex subunit 2)
- lcmt-1 (Leucine carboxyl methyltransferase 1)
- rsp-4 (putative splicing factor, arginine/serine-rich 4)
- aos-1 (SUMO-activating enzyme subunit aos-1)
- Y57G11C.33 (Ras modification protein ERF4)
- idi-1 (isopentenyl-diphosphate Delta-isomerase)
- F49C12.11 (Translation machinery-associated protein 7 homolog)
- mag-1 (Protein mago nashi homolog)
- cyn-10 (Peptidyl-prolyl cis-trans isomerase 10)
- arv-1 (Protein ARV)
- pen-2 (Gamma-secretase subunit pen-2)
- rnp-2 (RRM domain-containing protein)
- psf-2 (putative DNA replication complex GINS protein PSF2)
- taf-10 (Transcription initiation factor TFIID subunit 10)
- cfim-1 (Cleavage and polyadenylation specificity factor subunit 5)
- mif-3 (MIF-like protein mif-3)
- isy-1 (Protein isy-1)
- tin-9.1 (Mitochondrial import inner membrane translocase subunit Tim9)
- rpc-25 (DNA-directed RNA polymerase III subunit RPC8)
- mdt-10 (Mediator of RNA polymerase II transcription subunit 10)
- kbp-2 (Mediator of RNA polymerase II transcription subunit 21)
- pfd-1 (putative prefoldin subunit 1)
- nxt-1 (NTF2-related export protein)
- cks-1 (Cyclin-dependent kinases regulatory subunit)
- dpy-30 (Dosage compensation protein dpy-30)
- snr-4 (putative small nuclear ribonucleoprotein Sm D2)
- C43E11.9 (60S ribosome subunit biogenesis protein NIP7 homolog)
- cni-1 (Protein cornichon homolog 1)
- josd-1 (ubiquitinyl hydrolase 1)
- hsb-1 (Heat shock factor-binding protein 1)
- mrps-21 (Mitochondrial Ribosomal Protein, Small)
- dhfr-1 (Putative dihydrofolate reductase)
- F44E2.6 (Peptide-methionine (R)-S-oxide reductase;putative methionine-R-sulfoxide reductase B)
- kbp-1 (KNL (kinetochore null) Binding Protein)
- rfk-1 (riboflavin kinase)
- lmtr-2 (Ragulator complex protein LAMTOR2 homolog)
- rnp-3 (RRM domain-containing protein)
- rnf-5 (E3 ubiquitin ligase rnf-5;RING finger protein 5;RING-type E3 ubiquitin transferase)
- tsen-2 (tRNA-intron lyase)
- cdk-7 (Cyclin-dependent kinase 7)
- F26D11.1 (Gluconokinase)
- bir-1 (Chromosomal passenger complex protein bir-1)
- psf-1 (putative DNA replication complex GINS protein PSF1)
- emg-1 (Ribosomal RNA small subunit methyltransferase nep-1)
- asg-1 (putative ATP synthase subunit g 1, mitochondrial)
- gfl-1 (YEATS domain-containing protein)
- dnc-2 (putative dynactin subunit 2)
- F54E7.9 (N-terminal methionine N(alpha)-acetyltransferase NatE)
- taf-13 (Transcription initiation factor TFIID subunit 13)
- lin-37 (uncharacterized protein)
- lsm-1 (U6 snRNA-associated Sm-like protein LSm1)
- F45G2.9 (rRNA methyltransferase 2, mitochondrial)
- phip-1 (Sex-regulated protein janus-B)
- let-49 (Mediator of RNA polymerase II transcription subunit 7)
- rei-1 (Guanine nucleotide exchange factor rei-1)
- nstp-1 (UAA transporter)
- coq-4 (Ubiquinone biosynthesis protein coq-4, mitochondrial)
- npp-18 (Nucleoporin SEH1)
- mutd-1 (Biogenesis of lysosome-related organelles complex 1 subunit 5)
- memb-2 (Golgi SNAP receptor complex member 2)
- ubc-9 (SUMO-conjugating enzyme UBC9)
- C11D2.7 (PUA domain-containing protein)
- apc-11 (Anaphase-promoting complex subunit 11)
- mxl-1 (Max-like protein 1)
- rnp-4 (RNA-binding protein rnp-4)
- trpp-3 (Trafficking protein particle complex subunit 3 homolog)
- exos-7 (Ribosomal RNA-processing protein 42)
- cyn-12 (Peptidyl-prolyl cis-trans isomerase)
- hmg-5 (HMG box-containing protein 5)
- fndc-1 (FUN14 domain-containing protein fndc-1)
- popl-4 (Ribonuclease P protein subunit p29)
- lsm-3 (U6 snRNA-associated Sm-like protein LSm3)
- lsm-4 (putative U6 snRNA-associated Sm-like protein LSm4)
- arx-7 (Actin-related protein 2/3 complex subunit 5)
- dad-1 (Dolichyl-diphosphooligosaccharide--protein glycosyltransferase subunit dad-1)
- dscc-1 (Sister chromatid cohesion protein DCC1)
- rpb-9 (DNA-directed RNA polymerase II subunit rpb-9)
- ccnk-1 (Cyclin-like domain-containing protein)
- blos-4 (Biogenesis of lysosome-related organelles complex 1 subunit 4)
- F22B5.10 (Calcium load-activated calcium channel homolog)
- memb-1 (Golgi SNAP receptor complex member 2 homolog memb-1)
- vps-28 (Vacuolar protein sorting-associated protein 28 homolog)
- C48B6.2 (U3 small nucleolar ribonucleoprotein imp3)
- lpd-8
- tin-10 (Mitochondrial import inner membrane translocase subunit Tim10)
- rpb-7 (DNA-directed RNA polymerase II subunit RPB7)
- snr-3 (Sm domain-containing protein;putative small nuclear ribonucleoprotein Sm D1)
- psmd-9 (putative 26S proteasome non-ATPase regulatory subunit 9)
- snrp-3 (U1 small nuclear ribonucleoprotein C)
- T13F2.2 (Putative RNA polymerase II transcriptional coactivator)
- thk-1 (Thymidine kinase)
- F25G6.8 (Signal recognition particle 14 kDa protein)
- dnj-21 (Mitochondrial import inner membrane translocase subunit TIM14)
- popl-7 (Protein kish)
- Y39B6A.3 (Iron-sulfur cluster assembly 1 homolog, mitochondrial)
- trpp-5 (Trafficking protein particle complex subunit 5)
- trpp-4 (Trafficking protein particle complex subunit)
- C47G2.3 (Mitochondrial import inner membrane translocase subunit tim-22)
- snr-6 (putative small nuclear ribonucleoprotein E)
- blos-1 (Biogenesis of lysosome-related organelles complex 1 subunit 1)
- rfc-3 (Replication factor C subunit 3)
- ssup-72 (RNA polymerase II subunit A C-terminal domain phosphatase ssup-72)
- Y57E12AL.6 (uncharacterized protein)
- crls-1 (Cardiolipin synthase (CMP-forming))
- snpn-1 (SNAPIN protein homolog)
- C01A2.4 (Charged multivesicular body protein 2b)
- mrg-1 (Mortality factor related protein 1)
- immp-1 (Peptidase S26 domain-containing protein)
- emc-6 (ER membrane protein complex subunit 6)
- T03F1.12 (Protein SYS1 homolog)
- rbx-1 (RING-box protein 1)
- F25H9.7 (Succinate dehydrogenase assembly factor 3)
- dlc-1 (Dynein light chain 1, cytoplasmic)
- prp-18 (Pre-mRNA-splicing factor 18)
- lin-52 (Protein lin-52)
- pbs-4 (Proteasome subunit beta type-2)
- exos-3 (Exosome complex component RRP40)
- djr-1.1 (Glutathione-independent glyoxalase DJR-1.1)
- mdt-20 (Mediator of RNA polymerase II transcription subunit 20)
- mrpl-13 (Ribosomal protein L13)
- W09G3.8 (Immediate early response 3-interacting protein 1)
- C49H3.4 (Sm domain-containing protein)
- arl-5 (ADP-ribosylation factor-like protein 5)
- tin-13 (Mitochondrial import inner membrane translocase subunit tim-13)
- pmlr-1 (FHA domain-containing protein)
- utp-11 (putative U3 small nucleolar RNA-associated protein 11)
- arch-1 (Protein archease-like)
- gtf-2H3 (General transcription factor IIH subunit 3)
- ubc-16 (Ubiquitin-conjugating enzyme E2 W)
- snu-13 (Small nuclear ribonucleoprotein associated homolog 13)
- cfap-20 (Cilia- and flagella-associated protein 20)
- mals-1 (Mitochondrial Assembly of ribosomal Large Subunit)
- mrps-18A (28S ribosomal protein S18a, mitochondrial)
- R08D7.5 (putative calcium-binding protein R08D7.5)
- snr-5 (putative small nuclear ribonucleoprotein F)
- ubh-2 (Ubiquitin carboxyl-terminal hydrolase)
- lsm-6 (U6 snRNA-associated Sm-like protein LSm6)
- blos-2 (Biogenesis of lysosome-related organelles complex 1 subunit 2)
- repo-1 (Splicing factor 3A subunit 2)
